# NKRF

Organism: Homo sapiens
Source: miEAA, miRTarBase mature

microRNAs (56):
- hsa-miR-1268a
- hsa-miR-1268b
- hsa-miR-1271-3p
- hsa-miR-1273h-5p
- hsa-miR-1321
- hsa-miR-149-3p
- hsa-miR-1908-5p
- hsa-miR-192-5p
- hsa-miR-215-5p
- hsa-miR-222-3p
- hsa-miR-301a-3p
- hsa-miR-30b-3p
- hsa-miR-30c-1-3p
- hsa-miR-30c-2-3p
- hsa-miR-3122
- hsa-miR-3162-5p
- hsa-miR-3174
- hsa-miR-326
- hsa-miR-340-5p
- hsa-miR-3689a-3p
- hsa-miR-3689b-3p
- hsa-miR-3689c
- hsa-miR-3689d
- hsa-miR-374b-5p
- hsa-miR-383-3p
- hsa-miR-3913-5p
- hsa-miR-450a-1-3p
- hsa-miR-455-3p
- hsa-miR-4728-5p
- hsa-miR-4739
- hsa-miR-4756-5p
- hsa-miR-4785
- hsa-miR-493-3p
- hsa-miR-550a-3-5p
- hsa-miR-550a-5p
- hsa-miR-5690
- hsa-miR-6499-3p
- hsa-miR-6513-5p
- hsa-miR-6516-5p
- hsa-miR-663a
- hsa-miR-665
- hsa-miR-6760-5p
- hsa-miR-6779-5p
- hsa-miR-6780a-5p
- hsa-miR-6785-5p
- hsa-miR-6787-5p
- hsa-miR-6788-5p
- hsa-miR-6799-5p
- hsa-miR-6840-3p
- hsa-miR-6851-5p
- hsa-miR-6883-5p
- hsa-miR-7106-5p
- hsa-miR-7854-3p
- hsa-miR-7977
- hsa-miR-887-5p
- hsa-miR-890
